Organism: Homo sapiens
Source: Enrichr library Rummagene signatures
Set type: gene sets mined from supplementary tables of open-access papers
Resource: https://rummagene.com/

Labelled up (414):
ABCA1, ABCC2, ABHD2, ACCSL, ACSM4, ADAM12, ADAM19, ADCY2, ADGRD1, ADGRG5, ADGRG6, AHSG, AKAP6, ALDH1A2, ALOX15, ALPL, ANXA1, ANXA3, AP3B2, APELA, APOD, APOF, ARG1, ARID5B, ATP2B4,
AXIN2, BACH2, BDH1, BHMT2, BNC2, BST1, BTLA, BTN1A1, CABS1, CADPS2, CALB2, CALHM5, CAMKK2, CASK, CASQ2, CAVIN1, CCBE1, CCDC141, CD244, CD80, CDO1, CDX1, CDX2, CDX4, CEP112,
CEP55, CFAP61, CFAP91, CFH, CHD3, CHST15, CLDN15, CNGA4, CNPY1, COBL, COL11A1, COL6A5, CPNE5, CPT1A, CPXM2, CREB3L2, CRISP1, CSRNP3, CTTNBP2, CWH43, CX3CL1, DCSTAMP, DDAH1, DKK1, DKK3,
DLGAP3, DMGDH, DMTN, DNAAF3, DNAH8, DNAJC6, DPPA3, EBP, ECHDC2, EDN1, EFNB1, EGR1, ELK3, EML6, EN1, ENO4, EOGT, EPHA2, EPHA4, EPHX2, EPS8, ERAP1, ESRRB, EVX1, EXOC3L2,
FAM25A, FAM25C, FAM25G, FAM53B, FGF17, FGF8, FHL1, FILIP1L, FLRT3, FN1, FOXB1, FOXD1, FREM2, FRMD4B, FSTL1, FUT9, FZD10, GAD1, GALNT4, GBP1, GBP2, GBP3, GBP4, GBP5, GBP7,
GBX2, GCNT4, GDF3, GGH, GJA4, GJB3, GJB4, GJC1, GLI2, GLIS3, GNA14, GPR83, GPRC5A, GRSF1, GSS, HES7, HMCES, HNF4A, HOXA1, HOXA3, HOXA7, HOXB1, HOXB13, HOXB8, HOXB9,
HOXC4, HOXD9, HSPB1, HTR1B, HTR5A, HTR7, IFI27, IFI27L1, IFI27L2, IFIH1, IFNGR2, IL17RD, IL2RG, IL6R, IL6ST, ILDR1, IRAK3, IRAK4, IRGM, IRX2, ISG20, ISM2, ITGA1, ITGAL, ITPK1,
ITPKA, JAG1, JAK3, JAM2, KAT6B, KCNV1, KCTD6, KIF5A, KIFC3, KIRREL2, KIT, KLF2, KLF4, KLHL13, KLHL32, KRT23, KYAT3, LAMA1, LAPTM5, LAX1, LDLRAD4, LEFTY1, LEFTY2, LETMD1, LGALS8,
LHFPL2, LHPP, LIFR, LIMA1, LIPC, LIX1L, LRRC15, LRRC66, LY75, LY75-CD302, M1AP, MAML2, MANBA, MAS1, MC5R, MCC, MEP1B, MFSD2B, MGAT5, MITF, MIXL1, MLLT6, MOB3C, MOBP, MOGAT2,
MOK, MORC1, MPC1, MRAS, MX1, MX2, MYBPC3, MYH13, MYH7B, MYL11, MYO1A, MYO3B, MYOF, NANOS3, NEDD9, NGFR, NHSL1, NID1, NIPAL1, NKX1-2, NKX6-3, NLRC4, NMI, NODAL, NOTUM,
NPHS1, NPL, NR0B1, NR5A2, NRP2, NT5DC3, NT5E, NTN1, OAT, OLIG3, OPLAH, OSM, PCDH11X, PCDH11Y, PCDHGC3, PCSK1, PDGFA, PDGFC, PDGFRL, PDZRN4, PECAM1, PEG10, PGA3, PGA4, PGA5,
PGAP6, PGLYRP1, PHC2, PIK3C2B, PIP5K1B, PITX2, PLA1A, PLA2G4E, PLAGL1, PLCL2, PLLP, POC1B-GALNT4, POF1B, POFUT3, POPDC3, PORCN, PPIC, PPP4R4, PRDM14, PRR18, PRUNE2, PTGR3, PTGS1, RAB29, RAC2,
RASGRP1, RBP1, RELB, RERG, RFTN2, RFX2, RIGI, RNF182, ROR2, RPL10L, RSPO3, RTP2, RUSC2, S1PR1, S1PR4, SALL3, SAT1, SATB2, SCARA5, SCN2B, SCN3A, SDCBP2, SDR9C7, SEMA4F, SEPTIN1,
SERPINB9, SH2D4B, SH3BGR, SH3GL2, SH3PXD2A, SHE, SLC15A1, SLC16A9, SLC17A9, SLC18B1, SLC29A1, SLC2A7, SLC30A2, SLC5A6, SLC6A7, SLC9A9, SLCO4C1, SLIT2, SMAD7, SMARCD3, SOX2, SOX21, SP5, SP8, SPIC,
SPP1, SPTLC3, SRSF12, ST3GAL6, ST8SIA1, ST8SIA6, STEAP1, STEAP1B, STMN2, STYK1, SULT6B1, TAC1, TAGLN3, TBX3, TBXT, TCEA3, TCL1A, TCP11X2, TEKT1, TENM1, TFAP2A, TFCP2L1, TGFB1, TGFBR3, THEM5,
THEMIS, TMEM117, TMEM156, TNFRSF19, TNNI1, TNNI3, TNRC18, TNS4, TRH, TRIM61, TRIM67, TRIML1, TRIML2, TRPM1, TRPS1, TSHZ1, TSPAN18, TTC28, TTPA, TTYH1, TUBB2B, TXLNB, UBXN2A, UHRF2, ULK1,
VANGL1, VIM, WNT3A, WNT5B, WNT8A, XPNPEP2, YES1, ZC3HAV1, ZEB1, ZFHX2, ZFP42, ZFPM2, ZNF296, ZYG11A

Gene list: PMC7603494-41467 2020 19353 MOESM6 ESM.xlsx-Ch TCF3 Up And Binding Overlapp-Unnamed 1
Study: PMC7603494
